Organism: Rattus norvegicus
Source: miEAA, GO Annotations indirect mature

microRNAs (1):
rno-miR-181a-5p

microRNA set: neurotransmitter reuptake (GO:0098810)
